Relations of Homo sapiens GLI2 in MSigDB transcription factor motif sets, through Pathway Commons

GLI2 has its expression controlled by JUN; LEF1; PITX2; TCF3.